Organism: Xenopus laevis
Source: Alliance of Genome Resources disease annotations
Evidence codes: IEA electronic annotation

Associated genes (2):
- scn1a.S (sodium channel, voltage gated, type I alpha subunit S homeolog): implicated via orthology, IEA based on SCN1A (Hsa)
- scn1a.L (sodium channel, voltage gated, type I alpha subunit L homeolog): implicated via orthology, IEA based on SCN1A (Hsa)

Disease: familial hemiplegic migraine 3
A familial hemiplegic migraine that has material basis in heterozygous mutation in SCN1A on 2q24.3.
Identifier: DOID:0111183
Synonyms: familial hemiplegic migraine, type 3; FHM3; MHP3
Parent terms: is a familial hemiplegic migraine
